Organism: Homo sapiens
Source: CellMarker 2.0
Tissue: Esophagus
Condition: normal

Marker genes (1):
- MKI67 (marker of proliferation Ki-67): experiment (PMID 31892341)

Cell type: Dividing cell, Esophagus
Papers: scRNA-seq assessment of the human lung, spleen, and esophagus tissue stability after cold preservation. Genome biology 2020 (PMID 31892341)
